GO term: P-body assembly
Species: Drosophila melanogaster
Database: Gene Ontology annotations
Description: The aggregation, arrangement and bonding together of proteins and RNA molecules to form a cytoplasmic mRNA processing body.
Identifier: GO:0033962
Synonyms: cytoplasmic mRNA processing body assembly; P body assembly
Parent terms: is a membraneless organelle assembly
Aspect: biological process
Evidence codes: IBA biological aspect of ancestor; IEA electronic annotation; IMP mutant phenotype

Genes annotated directly (12):
- CG17768 (uncharacterized protein): involved in, IBA
- Edc3 (Enhancer of decapping 3): involved in, IBA
- Ge-1 (Ge-1): involved in, IMP PMID:17403906; IMP PMID:21655181
- heca (headcase): involved in, IMP PMID:40153502
- LSm1 (Like Sm 1): involved in, IMP PMID:17403906
- LSm3 (Like Sm 3): involved in, IMP PMID:17403906
- me31B (maternal expression at 31B): involved in, IMP PMID:17403906; IBA; IEA
- Not1 (Not1): involved in, IMP PMID:17403906
- Patr-1 (Protein associated with topo II related - 1): involved in, IMP PMID:17403906; IBA
- Smn (survival motor neuron): acts upstream of or within, IMP PMID:19464282
- stau (staufen): acts upstream of positive effect, IMP PMID:17403906
- tral (trailer hitch): involved in, IBA
